positive regulation of cardiac muscle hypertrophy in response to stress
Rattus norvegicus, Gene Ontology annotations

Any process that activates or increases the frequency, rate or extent of cardiac muscle hypertrophy in response to stress.

Identifier: GO:1903244
Synonyms: up regulation of cardiac muscle hypertrophy in response to stress; up-regulation of cardiac muscle hypertrophy in response to stress; upregulation of cardiac muscle hypertrophy in response to stress
Parent terms: is a positive regulation of cardiac muscle hypertrophy; is a positive regulation of cardiac muscle adaptation; is a regulation of cardiac muscle hypertrophy in response to stress
Regulates: positively regulates cardiac muscle hypertrophy in response to stress
Aspect: biological process
Evidence codes: IEA electronic annotation; IMP mutant phenotype; ISO sequence orthology

Genes annotated directly (6):
- Mir106a (microRNA 106a): involved in, IMP PMID:22161164
- Mir17 (microRNA 17): involved in, IMP PMID:22161164
- Mir199a2 (microRNA 199a-2): involved in, IMP (occurs in heart right ventricle) PMID:27038547
- Mir208a (microRNA 208a): involved in, IMP PMID:21900086
- Ppp3ca (protein phosphatase 3 catalytic subunit alpha): involved in, ISO
- Trpc3 (transient receptor potential cation channel, subfamily C, member 3): involved in, IEA; ISO
